nucleoside transmembrane transport
Drosophila melanogaster, Gene Ontology annotations

The directed movement of nucleoside across a membrane.

Identifier: GO:1901642
Synonyms: nucleoside membrane transport
Parent terms: is a nucleoside transport; is a transmembrane transport
Child terms with annotated genes: uridine transmembrane transport (1)
Aspect: biological process
Evidence codes: IBA biological aspect of ancestor; IDA direct assay; IEA electronic annotation; ISS sequence or structural similarity

Genes annotated directly (5):
- CNT1 (Concentrative nucleoside transporter 1): involved in, IEA; IBA
- CNT2 (Concentrative nucleoside transporter 2): involved in, IEA; IBA
- Ent1 (Equilibrative nucleoside transporter 1): involved in, IEA; ISS
- Ent2 (Equilibrative nucleoside transporter 2): involved in, IDA PMID:17090699; IEA
- Ent3 (Equilibrative nucleoside transporter 3): involved in, IEA; ISS

Further genes annotated to more specific terms (1):
Mpv17
